chemokine receptor binding
Homo sapiens, Harmonizome dataset GO Molecular Function Annotations 2023

Interacting selectively and non-covalently with any chemokine receptor. (Gene Ontology, GO_0042379)

Link: http://amigo.geneontology.org/amigo/term/GO:0042379
Set type: molecular function
Association: gene-molecular function associations from curated gene annotations
Measurement: association by literature curation

Genes (51):
CCL17, GPR15LG, S100A14, PPBP, CCL13, CXCL12, XCL1, CXCL3, ENC1, C5, CCL20, CCL21, CCL18, CCL4L1, CXCL1, CXCL6, PF4, CCL22, CCL19, CCL27, CCL3, CCL14, CCL3L1, CCL11, CCL1,
CCL8, CCL26, CCL25, CCL7, CXCL8, CCRL2, CXCL16, CCL15, CXCL2, XCL2, CCL24, KLF5, CCL5, CXCL5, CXCL10, CCL2, CXCL9, CCL16, CXCL13, CX3CR1, PF4V1, CCL23, ITCH, CXCL11, CCL4,
CX3CL1
